# abnormally decreased number of sarcomere

Organism: Xenopus laevis
Source: Xenbase phenotype annotations

The presence of a reduced number of sarcomere.

Genes whose perturbation gives this phenotype (2):
- sh3bgr.L (SH3 domain binding glutamate-rich protein L homeolog): morpholino injection PMID:26116879
- sh3bgr.S (SH3 domain binding glutamate-rich protein S homeolog): morpholino injection PMID:26116879

Identifier: XPO:0103892
Synonyms: Reduced number of sarcomere
